vacuolar membrane
Saccharomyces cerevisiae S288C, Gene Ontology annotations

The lipid bilayer surrounding the vacuole and separating its contents from the cytoplasm of the cell.

Identifier: GO:0005774
Parent terms: is a bounding membrane of organelle; part of vacuole
Child terms with annotated genes: autophagosome membrane (11); vacuolar proton-transporting V-type ATPase complex (18); high-affinity iron exporter complex (2); PAS complex (6); Ragulator complex (6); lytic vacuole membrane (225)
Aspect: cellular component
Evidence codes: EXP inferred from experiment; IBA biological aspect of ancestor; IDA direct assay; IEA electronic annotation; IMP mutant phenotype; NAS non-traceable author statement

Genes annotated directly (100):
- ADY2 (Ady2p): located in, EXP PMID:16286509; IEA
- ATG11 (autophagy protein ATG11): is active in, IDA PMID:40173187 | located in, IEA
- ATG15 (triglyceride lipase ATG15): is active in, IDA PMID:37626866
- ATG18 (phosphoinositide binding protein ATG18): located in, EXP PMID:15103325; EXP PMID:15155809; EXP PMID:16876790; IDA PMID:17699591; 3 more
- ATG27 (Atg27p): is active in, IBA | located in, IDA PMID:25557545
- ATG38 (Atg38p): located in, IDA PMID:24165940
- ATG8 (ubiquitin-like protein ATG8): located in, EXP PMID:23549786; EXP PMID:34088313; IEA
- AVO1 (Avo1p): located in, EXP PMID:12631735; IEA
- AVO2 (Avo2p): located in, EXP PMID:12631735; IEA
- AVT1 (Avt1p): located in, EXP PMID:11274162; EXP PMID:25747199; IEA
- AVT3 (Avt3p): is active in, IBA | located in, IEA
- AVT4 (Avt4p): is active in, IBA | located in, IEA
- AVT7 (Avt7p): located in, IDA PMID:25266154; IEA
- BXI1 (Bxi1p): located in, EXP PMID:14562095; EXP PMID:21673659; EXP PMID:21673967; IEA
- CMR2 (Cmr2p): located in, EXP PMID:35766356; IEA
- COT1 (metal cation transporter COT1): located in, EXP PMID:35175277; EXP PMID:9712830; IEA
- CPP3 (cysteine-rich palmitoylated domain-containing protein CPP3): is active in, IDA PMID:37239347
- CVM2 (Cvm2p): located in, IDA PMID:40601406
- DPP1 (bifunctional diacylglycerol diphosphate phosphatase/phosphatidate phosphatase): located in, EXP PMID:11139591; EXP PMID:8567632; IEA
- EGH1 (hydrolase): located in, EXP PMID:26116408; IEA
- EMP70 (Emp70p): located in, EXP PMID:20681974; IEA
- ERS1 (cystinosin-like protein ERS1): is active in, IBA | located in, IEA
- FAB1 (1-phosphatidylinositol-3-phosphate 5-kinase): located in, EXP PMID:11889142; EXP PMID:18653468; EXP PMID:19037259; EXP PMID:9763421; 1 more
- GEX1 (glutathione exchanger): is active in, IBA | located in, IDA PMID:21490148; IEA
- GEX2 (glutathione exchanger): is active in, IBA | located in, IDA PMID:21490148; IEA
- GTR1 (Rag GTPase GTR1): located in, EXP PMID:28993463; IEA
- GTR2 (Gtr2p): located in, EXP PMID:15989961; EXP PMID:28993463; IEA
- HES1 (oxysterol-binding protein related protein HES1): located in, EXP PMID:26928762; IEA
- HFL1 (Hfl1p): is active in, IDA PMID:34088313 | located in, IEA
- HSE1 (ESCRT-0 subunit protein HSE1): located in, IDA PMID:31740006
- IML1 (GTPase-activating protein IML1): located in, NAS PMID:25073740; IEA
- KCH1 (Kch1p): located in, EXP PMID:14562095; IEA
- KOG1 (ubiquitin-binding TORC1 subunit KOG1): located in, EXP PMID:14562095; EXP PMID:16394584; EXP PMID:28483912; IEA
- KTD1 (DUP240 family protein): located in, EXP PMID:36800387; IEA
- LSB6 (1-phosphatidylinositol 4-kinase LSB6): located in, EXP PMID:12361950; EXP PMID:12523934; IEA
- LST4 (Lst4p): located in, IDA PMID:26387955
- LST7 (Lst7p): located in, IDA PMID:26387955
- MEH1 (Meh1p): located in, EXP PMID:15989961; IEA
- MON1 (guanine nucleotide exchange factor MON1): located in, EXP PMID:12364329; EXP PMID:14662743; IEA
- MTC5 (Mtc5p): is active in, IBA | located in, NAS PMID:25073740; IEA
- NPR2 (nitrogen permease regulating protein NPR2): is active in, IBA | located in, EXP PMID:21454883; NAS PMID:25073740; IEA
- NPR3 (Npr3p): located in, NAS PMID:25073740; IEA
- NYV1 (Nyv1p): is active in, IBA | located in, IDA PMID:17502611; IEA
- OPY2 (Opy2p): located in, EXP PMID:16543225; IEA
- PEP5 (tethering complex subunit PEP5): located in, EXP PMID:10944212; IEA
- PFA3 (palmitoyltransferase PFA3): located in, EXP PMID:16186255; IDA PMID:16647879; IEA
- PFF1 (Pff1p): located in, EXP PMID:23679341; IEA
- PHS1 (enoyl-CoA hydratase PHS1): located in, EXP PMID:14562095; IEA
- PIB2 (Pib2p): located in, EXP PMID:26510498; EXP PMID:29698392; IEA
- PPN1 (endopolyphosphatase): located in, EXP PMID:11566881; EXP PMID:8900207; IEA
- PPN2 (putative serine/threonine-protein phosphatase): located in, EXP PMID:23708375; EXP PMID:28302909; IEA
- RSR1 (Ras family GTPase RSR1): located in, IDA PMID:12058023
- RTC1 (Rtc1p): is active in, IBA | located in, NAS PMID:25073740; IEA
- RTC2 (cationic amino acid transporter): located in, EXP PMID:23169667; IEA
- SEA4 (Sea4p): located in, NAS PMID:25073740; IEA
- SEC13 (GTPase-activating protein SEC13): located in, NAS PMID:25073740; IEA
- SEH1 (Seh1p): located in, NAS PMID:25073740; IEA
- SIP1 (Sip1p): located in, EXP PMID:11331606; IDA PMID:14966266; IEA
- SLM4 (Slm4p): located in, EXP PMID:15989961; EXP PMID:29698392; IEA
- SNF1 (AMP-activated serine/threonine-protein kinase catalytic subunit SNF1): located in, IDA PMID:14966266
- SWH1 (oxysterol-binding protein related protein SWH1): located in, EXP PMID:11408574; EXP PMID:15367582; EXP PMID:25420878; IEA
- TGL1 (sterol esterase): is active in, IDA (existence overlaps positive regulation of protein targeting to vacuolar membrane) PMID:41108721; IMP PMID:41108721
- TOR1 (phosphatidylinositol kinase-related protein kinase TOR1): located in, EXP PMID:12631735; EXP PMID:28483912; EXP PMID:28993463; EXP PMID:29698392; 2 more
- TOR2 (phosphatidylinositol kinase-related protein kinase TOR2): located in, EXP PMID:12631735; EXP PMID:8846782; IEA
- TOS7 (Tos7p): located in, EXP PMID:15282802; IEA
- TSC11 (TORC2 complex subunit TSC11): located in, EXP PMID:12631735; IEA
- VAC7 (Vac7p): located in, IDA PMID:19037259; IEA
- VAC8 (protein anchor VAC8): located in, EXP PMID:10888680; EXP PMID:9490720; IEA
- VAM3 (SNAP receptor VAM3): located in, IDA PMID:17502611; NAS PMID:30097515; IEA
- VAM7 (Vam7p): located in, IDA PMID:17502611; NAS PMID:30097515
- VHC1 (Vhc1p): is active in, IBA | located in, IDA PMID:23022132; IEA
- VLD1 (Vld1p): located in, EXP PMID:29355480; IEA
- VMA1 (H(+)-transporting V1 sector ATPase subunit A): located in, EXP PMID:14562095; EXP PMID:2139027; IEA
- VMA10 (H(+)-transporting V1 sector ATPase subunit G): located in, EXP PMID:7775427; IEA
- VMA11 (H(+)-transporting V0 sector ATPase subunit c'): located in, EXP PMID:9030535; IEA
- VMA13 (H(+)-transporting V1 sector ATPase subunit H): located in, EXP PMID:8349704; IEA
- VMA16 (H(+)-transporting V0 sector ATPase subunit c''): located in, EXP PMID:9030535; IEA
- VMA2 (H(+)-transporting V1 sector ATPase subunit B): located in, EXP PMID:2141385; IEA
- VMA3 (H(+)-transporting V0 sector ATPase subunit c): located in, EXP PMID:9030535; IEA
- VMA8 (H(+)-transporting V1 sector ATPase subunit D): located in, EXP PMID:7797485; IEA
- VMA9 (H(+)-transporting V0 sector ATPase subunit e): located in, EXP PMID:14970230; IEA
- VOA1 (Voa1p): located in, EXP PMID:14562095; IEA
- VPS13 (membrane morphogenesis protein VPS13): located in, EXP PMID:26370498; EXP PMID:27280386; EXP PMID:30018089; IDA PMID:32690699; 1 more
- VPS27 (ESCRT-0 subunit protein VPS27): located in, IDA PMID:31740006
- VPS501 (sorting nexin family protein): is active in, IDA PMID:35098628
- VSB1 (Vsb1p): located in, EXP PMID:32776922; IEA
- VTC1 (Vtc1p): located in, EXP PMID:10480897; IDA PMID:12584253; EXP PMID:19390046; IEA
- VTC2 (vacuolar transporter chaperone): located in, EXP PMID:12584253; EXP PMID:19390046; IEA
- VTC3 (vacuolar transporter chaperone): located in, EXP PMID:12584253; EXP PMID:19390046; IEA
- VTC4 (Vtc4p): located in, IDA PMID:12584253; EXP PMID:19390046; EXP PMID:26928762; IEA
- VTC5 (Vtc5p): located in, EXP PMID:27587415; EXP PMID:34544285; IEA
- VTI1 (v-SNARE protein VTI1): located in, IDA PMID:17502611; NAS PMID:30097515
- YKT6 (palmitoyltransferase YKT6): located in, NAS PMID:30097515
- YPQ1 (cationic amino acid transporter): located in, EXP PMID:23169667; EXP PMID:25229858; IEA
- YPQ2 (Ypq2p): located in, EXP PMID:23169667; EXP PMID:31636363; IEA
- YPR170W-B (uncharacterized protein): located in, EXP PMID:26928762; EXP PMID:30910982; IEA
- YPT35 (Ypt35p): located in, EXP PMID:30018089; IEA
- YPT7 (Rab family GTPase YPT7): located in, EXP PMID:22593205; EXP PMID:32391792; EXP PMID:37463208; EXP PMID:7489715; 1 more
- YVC1 (Yvc1p): located in, EXP PMID:11427713; EXP PMID:11781332; IEA
- ZRC1 (Zn(2+) transporter ZRC1): located in, EXP PMID:11263974; EXP PMID:9712830; IEA

Genes annotated directly: located in, IEA (87):
AIM20 AIT1 ATG14 ATG22 ATG32 AVT2 AVT5 AVT6 BIT61 BOR1 BPT1 CCC1 CCZ1 CPS1 CSH1 CTR2 DAP2 EAR1 ECM38 ENV7 FIG4 FMP42 FRE6 FTH1 GNT1
ICY1 IVY1 LST8 MAM3 MCD4 MCH1 NCR1 PEP3 PEP7 PHM6 PHO8 PHO91 PIB1 PMC1 RTC5 SMF3 SNA4 SSH4 STE13 TCO89 TDA7 TMN2 UGA4 VAC14 VAC17
VAM10 VAM6 VBA1 VBA2 VBA3 VBA4 VBA5 VCX1 VMA4 VMA5 VMA6 VMA7 VMR1 VNX1 VPH1 VPS20 VPS30 VPS45 VPS60 VPS68 VVS1 YBT1 YCF1 YCK3 YDL211C
YHC3 YIL067C YLR001C YLR297W YML018C YNL058C YNL115C YNR061C YOR292C YPK9 YPL162C ZRT3

Genes annotated directly: is active in, IBA (6):
SIT1, VPS41, ILT1, ARN1, ARN2, ENB1

Complexes and other annotated entities (5):
- HOPS tethering complex: located in, IDA PMID:40159992
- SEA complex: located in, NAS PMID:25073740
- Snf1 protein kinase complex variant SIP1: located in, IDA PMID:14966266
- Vacuolar SNARE complex VAM3-VTI1-VAM7-NYV1: located in, IDA PMID:17502611
- Vacuolar SNARE complex VAM3-VTI1-VAM7-YKT6: located in, NAS PMID:30097515

Further genes annotated to more specific terms (104):
ADP1, AGP2, AKR2, AMS1, ATG1, ATG12, ATG13, ATG21, BPH1, BSD2, CDC42, CDC55, CIN10, COS1, COS4, CSC1, CVM1, DIP5, EGO2, EMP47, ERV2, FAT1, FCY2, FEN2, FET5,
FRE8, FUN26, GDT1, GMC1, HSV2, INP54, ITR1, KRE2, KTR1, KTR3, LTV1, MCH4, MMS2, MNR2, MNT2, MSB3, MYO2, NFT1, NHX1, PEP12, PEP8, PER1, PIN2, PMP2, RCR2,
RHO1, RHO5, RMD1, RSN1, SCH9, SCP160, SEC17, SEC24, SEC9, SFH5, SMA2, SNA2, SNA3, SNX3, SSA1, SSA2, SSO1, STV1, SUR1, SYG1, TAG1, TEF1, TEF2, TFS1, TMS1,
TPO1, TPO2, TPO3, TPO4, UBC13, UIP3, VMA22, VPS1, VPS15, VPS16, VPS3, VPS33, VPS34, VPS35, VPS38, VPS62, VPS73, YCR023C, YCX1, YDC1, YDL199C, YGL114W, YJL163C, YJR124C, YMR155W,
YNL234W, YOL075C, YPT10, YPT52
